regulation of vesicle fusion
Danio rerio, Gene Ontology annotations

Any process that modulates the frequency, rate or extent of vesicle fusion.

Identifier: GO:0031338
Parent terms: is a regulation of organelle organization; is a regulation of vesicle-mediated transport
Regulates: regulates vesicle fusion
Child terms with annotated genes: positive regulation of vesicle fusion (11); regulation of synaptic vesicle fusion to presynaptic active zone membrane (10)
Aspect: biological process
Evidence codes: ISS sequence or structural similarity

Genes annotated directly (1):
- cplane2 (ciliogenesis and planar polarity effector 2): involved in, ISS

Further genes annotated to more specific terms (13):
syt5b, syt2b, syt1a, syt9a, syt11a, syt13, syt7a, rimbp2b, syt3, cplx1, syt2a, syt11b, c2cd5
